ZBED4 (zinc finger BED-type containing 4)
Homo sapiens, ChEA3 tissue library, fibroblast

Content: genes co-expressed with the factor in samples of this tissue

Co-expressed genes (300):
AFDN, NUP205, SMARCD1, RCC2, KDM1A, ILF3, CNOT1, TRIM28, TCF3, PRRC2A, CRKL, CBX2, CAD, MEX3A, XPO1, JPT2, HNRNPL, NUP153, PLCG1, LPCAT1, SLC45A3, PTBP1, SPINDOC, RBM12, RPS6KA1,
NBEAL2, XPO5, ARHGAP19, MDC1, FBXL19, CELSR3, TAF4B, CDC25A, RAC3, NACC1, PANK3, TOMM20, XPO7, SERBP1, RRP1B, MAML1, RFWD3, BCR, RP5-862P8.2, HCFC1, PTPRF, AKAP1, TRRAP, RNF44, IGF2BP3,
RCOR2, GCN1, SMG5, DSG2, NOTCH1, SMARCC1, LRATD2, STK26, HIRA, SPTBN2, TTLL12, HTT, RIMS4, ANAPC1, CCDC88C, N4BP3, LRIG1, IGF2BP1, USP9X, STK35, PRKDC, MEX3C, PARP1, HIC2, PRPF8,
MTOR, TICRR, MTA1, SNRNP200, EP300, KHDRBS1, UBA2, ZBTB12, LLGL1, HYOU1, SALL2, SSRP1, ZMYM3, VANGL2, CHD4, QSOX2, ZNF687, SF3B3, ARL5B, NUFIP2, NECTIN1, JPH1, DGKZ, PBX2, AIF1L,
PPP1CC, F11R, POLR1A, ACLY, CKAP5, DUSP16, TRAF4, PHC1, DENND1C, ACACA, SLC16A1, EIF4G1, KHSRP, MLEC, BCL9, ANP32A, GPR27, MPP2, CCAR2, EEF2, SMARCA5, TTLL4, KIF21B, BEND4, ZNF48,
TENT5B, KCNK5, SEPHS1, WSCD1, TC2N, DCAF15, HNRNPK, FAM169A, DHX9, HTR7, HOOK1, PELP1, TBC1D1, NSD1, G3BP2, EPHB4, HUWE1, MARCKSL1, CEP85, SPINT1, ZNF496, HNRNPU, IGSF9B, PCDH1, SINHCAF,
AXIN1, GTF3C1, NUP188, ICE1, NEMP1, ERBB2, CXADR, GATAD2A, PDCD11, TBC1D16, CMTM4, AGPAT5, ZIC2, SMO, TUBB2B, YWHAG, TEAD2, RBM38, GLDC, LIN28A, NUS1, CBX1, ATP11A, ZBTB39, MCM4,
UBE2O, SMARCA4, USP7, SELENOI, CARM1, DHCR24, AP1M2, SRRM2, POLD1, DDX11, RPRD1A, IPO7, MTA2, PRRC2B, SENP3, CHD8, CHML, GPRIN2, MYCN, TCF20, FASN, HK1, BAG6, USP10, LRBA,
AMER1, CGN, DEPDC1B, KLHL23, WBP11, CPSF7, MBTD1, CASC3, JARID2, RP11-554D14.2, ARVCF, VARS1, IPO5, LARP1, KCNQ2, WNK2, DENND11, DHX37, GOLGA2P7, LIN28B, NKAIN1, SORL1, BCOR, TRIM24, MAP7,
URB1, SF3A1, PODXL, NUP210, PRSS50, ADGRL2, PAICS, ARAP3, FKBP4, NEURL4, MED14, CLDN6, ATXN7L3, INTS1, MARK2, GRIK5, CD24, NDC1, KIRREL2, PAWR, CBL, TASOR2, LRRN1, DDX39B, CLUH,
KDR, DDX21, PPP1R26, LARGE2, P2RY1, KLHDC7A, TRIM71, GRIP1, ZNF711, CECR2, NONO, PPM1G, ECPAS, ORC1, TOP2B, EXTL3, HNRNPA1, ATP1A1, IQGAP2, VRTN, ZBED10P, EPB41, EPB41L4B, SRSF1, GRID2,
SREBF2, VARS2, CHAF1A, COL26A1, PLA2G3, EPHA1, FGFR2, SCRIB, ENTR1, PSMD3, PALD1, PROKR1, CACNA2D2, GRK3, BUB1B, B4GALNT4, SEMA4D, UGT3A2, IGSF21, PTBP3, SYT3, MDN1, LMNB1, ADRA2B, CBS
